# ZNF525 (zinc finger protein 525)

Organism: Homo sapiens
Source: ChEA3 tissue library, cervix
Content: genes co-expressed with the factor in samples of this tissue

Co-expressed genes (300):
MAL2, TMEM265, COCH, GJB5, ZNF415, ZNF625, FOXA2, ZNF718, ANO1, IVL, ZNF256, GJB6, PRSS3, FABP5P7, TUBBP5, CREB1, CLCA3P, RCAN3, C3orf38, THSD1, SCEL, ZNF702P, RP11-618P13.1, CERS6, MALL,
FGF11, ZNF845, BMS1P10, MGAT2, LINC00431, AC027612.6, ABTB3, CTNNBIP1, GPN1, RNASE7, GPR15LG, ZNF137P, SYNJ2BP-COX16, SH3BP1, NLRP3P1, FAM110A, PCDHA12, FAM91A1, CALM1, CARD11, TTC5, CCND2, HOXA3, RAB27B, GJB4,
HOXA1, RP11-255H23.2, CDH1, ENTPD3, ARL2BP, EHHADH, P2RY1, PLD5, MNAT1, CTD-2583A14.9, OVOL1, MAX, ANKRD6, NSFL1C, MAP9, TTC6, SMOC2, ERVMER34-1, ZNF883, FHOD3, ZNF813, RP11-794P6.2, CXorf49, CXorf49B, RPL7L1P1,
FOXD1, MOCS1, PAX8, AP003419.11, RAET1L, SPTLC1P1, NT5C1B, CSNK2A3, MED27, KIAA0040, CDC42EP3, RP11-453E17.3, ZNF28, AC098826.5, UCHL3, RP11-146B14.1, TMEM191A, RNF2, IFNWP19, SYNJ2BP, ANKEF1, RP11-204M4.2, CRISPLD1, RP11-402P6.9, PGAP4,
CT62, NCK2, STX6, MED6, PRELID2, HOMER2, FSIP1, ROCK1, MYADM, RP11-1223D19.2, SAA1, HMGN2P36, FLG, HNRNPA1P62, HNRNPA1P57, ARK2N, MRPS31P4, ADIRF, OR1H1P, YTHDF3, SH3BGRL2, ZFP92, HOXB4, ANKRD40, GUCY1A1,
UGT1A6, CSNK2A1, IFT70A, BRMS1L, PTENP1, LRRC8B, ZFP90, EXO5, HOXB2, SPOPL, ZNF404, HOXA9, TPTE2P1, LCE3D, HDAC9, ETNK2, CSNK1A1, NCOR1P1, UGT2B7, ZNF410, TMED7-TICAM2, KIAA1549L, BRD3OS, RASA4DP, AC093724.2,
IDS, CTD-2666L21.1, ZNF699, AC092835.2, TBC1D14, ST13P20, TP53TG3D, RPSAP41, WDR89, FAM90A1, AC244489.1, FKBP4P1, TEX21P, OR10Y1P, SAA2, EPB41L5, HSD17B3, ZNF808, HMGN2P8, SMURF1, KRT2, RP11-17M15.2, ERICH2, SMAD1, THBS4,
RP11-756A22.7, RIOX1, HSD3BP4, RAMP2, NPIPA8, PRIM2, RP11-475I24.9, CYP4F25P, HAS2, AC243587.1, HMGN2P5, BMS1P12, HSD3BP5, CA3, ATP10D, GNPNAT1, STARD5, EHBP1, MTURN, TFCP2L1, FAM91A3P, RP11-262H14.11, PSMF1, RP11-848P1.9, CKS1BP7,
SLC16A12, ERLEC1P1, UBE2L4, TMEM61, LINC03124, UBE2Q2P16, RP11-611O2.3, CD177, RP13-33H18.1, TMEM256-PLSCR3, MUCL3, RP11-1277A3.2, RP11-844P9.2, RP11-211N8.3, OGFRL1, FAM25BP, ADAD2, FAM25A, ADH1A, ACOT6, IQUB, TSSK1B, REP15, RP11-50E11.2, SFTA2,
OR2A20P, ZNF729, MTTP, SYT14P1, AC096579.13, RP11-611L7.2, MRPL35P3, ULK4P3, RFLNA, RP11-478C6.2, CCDC179, AGAP9, TMEM191B, SAA2-SAA4, GOLGA7B, ACMSD, ADH1C, TPTE2P5, BMS1P21, RP11-64D22.5, RP11-15B24.3, GLUD2, PTCHD3P1, RP11-15H20.8, HLA-H,
CAMK2A, SBSN, RP11-1223D19.1, ZNF22, FRMD4A, PCGF3, XKR7, SMIM10L2A, SLC18A2, CSPG4P5, AC018735.1, AGAP13P, SMURF2P1, HSFY2, FAM187B2P, FAM90A12, RPS4Y1, FREM1, ZNF32, MACC1, SAA4, GLYATL1P1, FAM86FP, SPINK7, HMGN2P15,
AP002884.2, MYL9, RP11-404P21.9, MGAM2, OR4N3P, EEF1DP2, CD27, MYCN, ACR, OR2A4, IDSP1, ZNF337, OR5BA1P, RP1-37E16.12, MUC22, CTXND1, GXYLT1P4, TRGV4, CLDN34, SORD2P, NKD1, CYP4F35P, GNRHR, RP11-266K4.1, RP11-574E24.3
